Organism: Homo sapiens
Source: Harmonizome dataset DisGeNET Gene-Disease Associations
Set type: disease
Association: gene-disease associations curated from genetic association studies
Measurement: genetic association by data aggregation from genome-wide association and other genetic association studies

Genes (2050):
PPP1R13B, ARRB2, TSG101, PDK1, MCM5, TGM2, MST1, GADL1, COL5A1, MAPK8, RALBP1, RNF125, ENG, HAMP, USP46, P2RY1, TPX2, MME, RASAL2, LRRFIP1, HIVEP3, FSTL1, MT1A, RIT1, SLCO6A1,
IL6, HDAC6, RPS6KB1, ERAP2, ETV1, RBX1, PYCARD, ACADM, RNF2, PSME3, PISD, H4C12, CHMP1B, SCPEP1, CD276, PML, ALDH1A1, H4C6, LARGE2, ECT2, TNFSF12, KDM5A, CXCL12, LCN2, ANP32B,
FUT3, XRCC1, TAPBP, IGFBP4, EHD2, ADAM10, CDKN1B, ANXA1, GLI2, MAGEA4, PDZD2, DYSF, PIWIL1, SMAD2, TGFB2, RIPK1, CTSB, KRT20, GSTO1, CYLD, TNFSF13B, MAGEA9B, PIDD1, KLHL1, MST1R,
TRPV1, EPHA1, XRCC6, RCC1, ACAT1, RCAN1, IGF1R, SHANK1, KMT2D, VEGFD, ALDOA, ITK, SRA1, SMURF1, FZD1, VMP1, MARCKSL1, NOD2, MERTK, ANXA4, RARRES1, MUL1, AIM2, AGT, PKMYT1,
ZFP42, PON1, ATP6V0A4, SDC3, SLC49A4, MTHFR, EEF1A1, RTN4, DNAJB1, TP53I3, ST3GAL2, NPRL2, PTHLH, DNMT3A, PPM1D, G6PD, CISH, ACTBL2, GTF2H1, S100A1, CBLL2, SPP1, L2HGDH, PDGFD, RASSF5,
XAF1, PLOD1, LYPD5, MSH2, PAK1, F2, SEMG1, ELN, LARP6, TET2, LOXL2, PTEN, NUDT17, KCNMA1, SELENOM, H4C14, TUFM, SLC12A9, CADM4, LASP1, AHR, TAP1, SIX2, M6PR, FASLG,
QKI, C1QBP, CD19, TEK, FOXA1, UBE2QL1, TNFRSF12A, CD47, ABCB1, PNCK, MSN, TPTEP2-CSNK1E, MYH9, USP21, PGR, MAP1LC3A, BIK, NEURL1, FN1, SLC34A2, HIF1A, RACK1, MAGEB2, CRB3, KAT8,
SPINT1, PRDX3, EDNRA, EPAS1, SLC50A1, UCP1, FGFR3, KEAP1, ACTB, APLNR, CASP8, ALOX15, CYP3A5, UCN, COX8A, SOX2, AKT3, SCARB1, BCL2L2-PABPN1, EIF2AK3, ERN1, SELENOW, SERPINA3, TRPM7, EP300,
APEX1, HMGCR, FSD1, OGG1, DAAM2, MMP14, HMGA1, CD40LG, PCDH17, IL2RA, NRAS, TAFAZZIN, KLRC1, FGF23, NFATC1, ACD, DNER, ZEB1, HNRNPA1, F11R, VEGFC, JUN, PPP1R12C, QPCT, GORASP1,
KHDRBS1, AKR1C3, TMEM213, CDH16, PRKN, MPDZ, GTF2H4, GPRC6A, KLF5, EGFL7, CRABP2, TLR4, GFOD1, FNIP2, NR2F2, AURKB, CRPPA, TMEFF2, KRT7, GSTM3, LRRK2, TIAM1, SGK3, GRHL2, RNF111,
SLC39A1, CIRBP, RAB37, MUC1, ESM1, STX6, FH, ADAM17, C5AR1, GDF9, MCAM, ZNF765, H4C9, NRP2, PAK4, EPCAM, HAVCR1, TNS3, VHL, WDR45, CHMP1A, INSR, CXCL9, S100A11, CCNE1,
TCF3, RBM14, TIE1, MLANA, MSMB, CEACAM6, TAGLN2, NOTCH1, SFRP1, TP53, INPP4B, ANGPTL3, TNFRSF6B, FCGR3B, TP53BP2, PPARA, MT1H, MMUT, PSAT1, PIK3R1, CALCR, CAV2, MT1E, STAT1, MAP3K8,
VASP, GSTT1, PAG1, ALDH6A1, CASP3, TXLNA, CYP2R1, NCR1, OXER1, CDKN2B, IGFBP7, MET, KDM3A, GRB7, ULK1, EPHA5, RPL17-C18orf32, CUL5, SKA1, POLR2A, ITGB8, ESR2, IL11, CETN1, TPM1,
PSIP1, SETDB2, KRT72, SDHAF2, S100A12, CDH2, ALDOB, THBS1, AGO2, IFNA2, GPR149, PTPRU, AXIN2, LRPAP1, AP5M1, ALPP, NT5C1A, SCUBE3, PRRT2, CAPN2, MAPK9, SRXN1, ENTPD1, TIMP3, FGFR1,
MAGEA2, AR, HSPA14, GHRH, ADIPOR1, PRCC, SPINT2, HSPB3, KDM6A, TMEM176B, PCSK7, H4C13, AGTR1, IL17D, AMBP, CORO1A, ASS1, TFE3, ADM, MIB1, ITGA9, APOH, PRKCE, CRH, PCDH8,
CDK15, COP1, SEC14L2, NRXN3, CSF2, ETFA, BBS2, SPHK1, GNAS, PGF, AVL9, POLDIP2, COL3A1, HEY1, TSC2, CDKN1A, HELLS, CABIN1, ROR2, AQP9, IL23A, CLDN7, CASZ1, SRC, F2RL1,
PDLIM3, ATPAF1, HOXC11, FBLN1, PBX1, PTK2, PIK3R2, GC, CXCR4, HOXA5, AHNAK, CHI3L1, NFKB2, IRF9, DNASE1L3, LDHC, SLC35G2, SYCP3, HSPB1, RUNX2, SETD1B, NFIC, EN2, ESRP2, RAP2A,
MUC17, MCAT, EGR1, CLTRN, RHEB, PIK3CD, CLU, ALKAL1, SOX18, H4C8, IL24, MCM4, ENO1, LAT, MAK16, BTG3, ADAM9, SST, P4HB, CDK2, WDR20, PIK3CA, ATF4, ERCC6L, TNFRSF1B,
RAP2B, PCDHGC3, MKI67, PAX8, EZH1, MT1G, HAO2, MITF, SDS, ANGPTL4, NUCLEOLIN, CDH8, MAGED4, TERF2, MYCL, CSF1R, MED8, RHO, IL4, CXCR2, ANKHD1, PRF1, TRAF1, LILRB1, SLC6A1,
TMEM127, SERPINA5, MARCHF8, ERG, ANXA2, HIKESHI, HSD17B6, RGS5, CAT, VCAN, RAB27B, ELOC, CEACAM5, PTPRC, GOLPH3, SIRT3, APOE, SPATA2, F3, DCTN6, LHX1, ALAD, CREB1, ADORA1, B4GALNT1,
PTPRD, ATP1A1, KDM5C, FSCN1, HAS1, AHNAK2, NPC2, IL27, GAS1, KIF11, CD14, ZMIZ1, MRGPRX1, LBP, BNC1, LEF1, KITLG, IGFN1, COL18A1, CMAS, RICTOR, GHSR, FHL5, FOXK2, SENP1,
S100A9, MAGI1, COPS3, ITGA5, COL11A2, MYOF, FZD5, GDF15, PDGFRA, TMEM45A, CCL7, MKNK1, MT-CO2, RAB38, KIF18B, CXCL8, CARD11, LIMD1, CYP1B1, CD151, MAPK1, ELOA, AQP4, GNG7, H4C1,
TNFSF13, COL23A1, FBN2, ACTG2, ACLY, ALB, POFUT4, CPOX, TFAP2A, BAZ1A, FLNB, GRM5, TRPC4, ESRRB, SLC2A1, KLK11, ENPP3, TGFA, DDX31, EPHA3, CA4, CDH6, PAEP, DNAJB8, SLC27A4,
ERBB2, CCL2, PNO1, FTH1, SLC39A11, IRF1, GDE1, JAK3, NUCB2, MDM4, GPI, COX5B, PTTG1, CDH9, ARNT, NT5E, IDH1, CYP24A1, DOT1L, PRKDC, SARDH, EPHB4, FCER1G, TXNDC5, S100A6,
SPINK13, HSPA2, CXCL2, IFNA13, LRP1B, MAP4K1, EFNA1, GATA1, ABL2, DAPK1, CXCL11, NF2, DKK4, SOX5, IL6R, DRD2, SYT1, PHC1, ERBB3, TOP2A, EWSR1, BMP1, CRISP2, WNT10A, YBX3,
IMPA2, YY1, CYP27B1, CYP1A1, XPR1, FRMPD2, KDM1B, ASRGL1, PLD2, TNFRSF10A, DIRAS1, PIP, ZNF354A, IFI27, SLC43A1, GSN, CXCL14, CADM2, DACH1, NAT1, LGALS3BP, WLS, PSMD9, CHD5, DNMT3B,
TPT1, SMN1, RPAIN, STXBP4, SELENBP1, MAL2, CDH13, OXR1, PPBP, SLC7A7, IDUA, CSMD3, F12, BSG, MYO3A, PRKCB, CTDSP1, CXCL16, MYL9, CTAG1A, IGFBP6, CTNNB1, UQCC5, PRDX1, CEBPB,
MS4A1, TNFRSF1A, SCD, CAVIN2, DKK1, KRAS, GAPDH, CAPG, VCL, TRPC6, AKT1, DAB2IP, KLF4, TRIM33, NQO1, MCTS1, BMP6, TBC1D8, MXI1, LDHA, MAX, DSG2, MRGPRX3, RPS15A, SELE,
LGALS3, ORAI1, UQCRC1, ITGA2B, PYCR1, LIPA, HSPB2, IGFBP2, SMARCA2, NDC80, SFRP2, H4C16, CCL27, STAT6, TGFB1, S100A5, CCL21, CUBN, ING4, NUDT5, EIF3D, CRADD, RETN, ARC, MAPK3,
GSK3A, ATP5F1A, ARR3, GHR, GH1, NDST1, BNIP3, PGK1, DPF3, SIGLEC8, TFRC, ZNF536, CCND1, GAB2, TTYH2, IFNAR2, LDHB, SPZ1, POTEM, NR1I3, KRT8, CBL, ADRA1A, CYP4B1, CD40,
PLAC8, NEK1, PLAUR, GIP, KDM6B, SLC3A2, GLI1, LGALS9, PACC1, MPC1, HPGDS, IGFBP5, TCF21, CUL1, MGMT, HNF1A, KIFC1, LAT2, SRRM2, PKM, S100B, PDCD1, HOXD3, FLT3, KDM4C,
HOXA3, MMP13, EGFR, CXCR1, ICAM1, ADRA2B, UBE2F, WNT11, MAP3K9, SMURF2, SF3B6, CAPN1, TGFBR2, EP400, GRP, PMAIP1, HILPDA, AURKA, CNN2, MDM2, RCHY1, ABCC3, MAGED1, SLC2A5, NSG1,
CRABP1, RIOX2, AKR1A1, ABCA13, NAPSA, COMMD10, RARB, DIABLO, IL1A, TRAF6, SLFN5, CCNB1, FSD1L, EIF4EBP1, TGFBR1, AZIN2, CD274, HLA-G, TBP, AGER, COX6B1, RCVRN, CD36, HIF3A, WIF1,
GABPB1, MAML1, CENPX, ELF5, ZNF804A, DCN, FHIT, COMMD5, DNMT1, CEMIP, HLA-B, ABCB6, TMED7, ARL4C, PFN1, OSR1, DEFB1, TRIM2, IFNG, FBXW4, EIF4B, MCF2L, ANXA6, XRCC3, RNF34,
ADAMTS18, DDIT4, APC, PIK3CB, TMIGD1, ZNF148, BRD4, PIM1, HRAS, NES, DEF6, EIF3B, CD74, CD34, UQCRFS1, HMGA2, PRMT5, TNF, RGN, CLEC3B, HDAC9, ELAVL2, LATS2, CSNK1E, GZMB,
SRL, SFMBT1, STAT5A, COL11A1, CTHRC1, PHF2, SMN2, CD70, CENPH, RBM14-RBM4, CD209, MYL12A, OVOL1, EZH2, XIAP, PAFAH1B1, TBPL1, MTDH, CRYZ, STAT3, GRM1, H4C3, SAP30L, COPS7B, ARHGEF7,
KCNH2, DLEC1, FNIP1, GOT2, ARID1A, MARK2, NELL2, CSNK2A1, ECE1, SETD2, IRS2, SATB1, CAPNS1, KLK1, PHGDH, UTY, TRIM13, ELL2, SMARCA1, TCHP, CDK1, SMARCA4, SMAD4, CCNC, NAV3,
FTO, TIMP1, OIP5, LSAMP, PTPRT, KRT19, SLC4A4, PDPN, INTS1, DCLK3, PDC, OR4C13, GNAI1, SOD2, PTGER4, CCL11, MAGEA9, TRIP10, E2F1, AQP1, LRP2, MICA, FGFR4, FLOT1, APOBEC3B,
ABCB10, DOK4, TIMELESS, RBCK1, GPSM2, CCL17, CRYGD, RAC1, NFIA, TERT, TRIB3, STIP1, RHOB, HIF1AN, PLA2G15, F2RL2, NDUFB6, MAP3K5, ASPSCR1, ARHGEF5, PSEN1, PRTN3, MAGEA6, AZU1, NUP62,
IAPP, KLF8, SLC71A1, ARG1, S1PR1, PAX2, CA12, TRIM8, MFAP1, STC1, HIC1, CLDN1, MED12, CDH3, GATA3, WNK3, PRKAR1A, ATP5MC1, ZBTB17, PDGFRB, HMGB1, TP53INP1, NLRP3, RXRA, RET,
CA8, ST14, PSMB6, ASIC2, SIRT1, ADAM8, HP, TRIM9, DLL1, SYCE1L, APOL1, STK3, IL10, SCYL1, WT1, HDAC1, TPM3, STK39, NCR3, RAF1, FAS, LATS1, LMAN2L, STS, FAM20C,
NNMT, ACVRL1, DAG1, TEP1, AHSA1, NEU1, DKK2, CD28, CENPE, PDXDC1, SAV1, TPPP, RTCA, NOL3, ZNF492, NAT10, SHH, HOXA11, NCOA6, SPAG9, SOX9, COX5A, IL2, BCL2A1, AKAP13,
ACE2, AVP, RNF20, VBP1, BRD2, SDHD, FZD7, INSRR, FBXW7, PPAN, UBIAD1, PDK3, KLF6, GREM1, NRK, APAF1, TNFSF10, SAGE1, RAB23, RRM2, EBAG9, CTNNA1, FABP5, CASP10, ACSL1,
SLC22A2, WNT3A, ROCK1, MBNL2, SLC2A4, MUC3A, DFFA, SRSF1, PLIN2, LCN1, SFRP4, JAG2, BGLAP, EDN1, HK2, DLK1, DCLK1, IL15, DHDDS, NOD1, EGLN1, TPD52, KANK1, HMOX1, TGFBR3,
NCF2, BCL2, HMGN5, NDUFS1, MATN4, ENPP2, BIRC5, RASL11B, IKBKB, ERCC4, FBP1, ZHX2, RBM10, TMSB10, ITGA7, ARHGAP24, WWOX, FPGT, NR1H2, F2RL3, RBM45, TWIST1, TFCP2L1, NDRG2, PTGS2,
B2M, PARK7, PER2, NFKB1, MTHFD1, ASB15, UNC5D, SDF4, PDHB, DICER1, ELK1, ITPR2, TSACC, PECAM1, NR0B2, ADAM28, SUSD2, ATP6V1G3, LGALS8, GRHL1, CRHBP, GAL3ST1, FOXO3, RPP14, GSTO2,
SYNE2, PLIN3, POMC, APH1A, HLA-A, CD80, CRK, NDRG1, BRD3, B3GALT6, CCAR1, TSHZ1, FGL2, CDC73, PROM1, WNT1, CASR, NAMPT, ABCC2, ENO2, PRDX2, SF3B3, ANGPT1, MMP7, ETS1,
SARS2, YBX1, PLOD2, WNT2, KRT32, GRB2, PITX2, XPO1, L1CAM, PPARG, SUPT20H, CP, NPTX2, ROS1, HSPH1, ACCS, PLCL1, PITX1, HFE, ACACA, GPX1, CXXC4, XPNPEP1, MINDY4, HOXB13,
FZD4, SLC1A5, LRIG1, TRAP, SERPINA1, CDH5, PPARGC1A, NLRP2, SLC52A2, RASA1, CD27, LEPR, NBN, E2F3, E2F2, FKBP10, TESC, LGALS1, CD38, SERPINH1, STAG1, SOX7, GPR151, MUC13, FLT4,
USO1, CIB1, TCEA1, SQSTM1, SLC22A3, SPARCL1, STIM1, CCK, FLCN, CKAP4, TMED3, CXCR5, BIRC7, SP1, CEP55, LEP, HGF, NEFH, BRS3, ALOX5, RBM38, CXCL5, ESRRA, CNR2, SNAI2,
GABPA, MLXIP, MCL1, SH3BP2, HEPACAM, ITGB2, DRD1, CCN1, CDC25B, WTAP, RCE1, DDC, HOXA6, DKC1, PSMD10, SH3BGRL3, NSD2, MT-CO1, FABP7, PACRG, GAL, NCOA1, NLRC5, KLF10, ELOB,
CDK6, RAPGEF5, CUL2, AXL, COL6A3, CTSK, SPG7, CRYBA4, APLN, PLG, ECHS1, RAG2, G3BP1, RIN1, MED30, FUBP1, SET, MLLT10, ARRDC1, ROR1, UBE2T, SLC5A3, NTRK1, PAPPA, RNF19A,
ZEB2, CD44, BHLHE40, SFRP5, KMT2B, GATA2, PIAS2, CIAPIN1, LPAR2, PNKD, ARHGEF2, TLR7, NR3C1, KL, JADE1, SPTLC1, LAYN, IL18, TNFSF15, KMT5A, SLC25A18, CMA1, ACKR5, BHLHE41, PDIA3,
SCO2, FGF2, GABRQ, BST2, MCRS1, KAT2B, TNFRSF9, MRC1, MMP3, ACOT7, MAP1LC3B, TYK2, HAPLN1, ESRRG, CADM1, POSTN, CMTM5, MT1M, CDH15, BCL2L2, SOCS3, GNA13, REN, LAG3, RBMS3,
H4C4, SLC5A2, NAT2, AKT1S1, HSPD1, ATP1B1, USP1, SLC7A6, SIRT5, UBASH3B, CHEK2, EBP, KHK, LAMP2, CCR4, PARP1, CMTM4, ILF3, TNIP1, CEACAM1, ATIC, EPO, LOX, ST3GAL4, IL1RN,
LPCAT1, RWDD3, PPP3CA, ATG7, CXADR, MYL12B, CDK5, GSK3B, EPOR, NRP1, ZNRD2, VIP, NFE2L3, DES, PIN1, TUG1, NDNF, PSMB8, GPNMB, CCN3, MCM6, MGAT5B, CHPT1, SH3GL2, RSF1,
NOP53, FOS, LAPTM4B, KIF22, MSC, VIM, CDH1, MIF, PTBP1, TICAM2, OBP2A, KDR, KCNJ1, UGT1A1, CASP9, AGMAT, TM7SF2, SPTBN4, PRKCA, SLC12A3, HSPA1A, MTRR, IGF1, SGSM3, IL18R1,
HHLA2, RNF121, CD24, BTG2, ANXA5, KLK2, SORD, CHI3L2, NTN1, PTCH1, HSPA1B, KISS1R, VASH1, SLC9A1, NUSAP1, MED15, CDKN1C, GSTM2, NDUFA13, HSP90AA1, S100A10, RPL17, RUNX1, ACSS2, SATB2,
RTL10, MGAT5, SLC43A2, S100A4, RUNX1T1, IMP3, FOXP1, MCC, ARHGDIB, HNF4A, H2AX, ATAD2, DMAC2L, FOXO1, SYCP1, CXCR3, CCL18, MVD, ALOX12B, AMFR, SMIM5, CDK4, NEDD9, KPNA2, MMP1,
APEH, PCNA, PDCD4, MTNR1A, MTA3, HSPA9, MTOR, GNPTAB, ERCC2, UCN3, ADA, FERMT2, GPX3, POU5F1, TIMD4, HNRNPA2B1, TSPAN7, COL15A1, HGFAC, ALDH9A1, IL13RA2, NGFR, SLIT2, NONO, IGF2,
SLC7A5, USP39, SOX12, NANOG, CHEK1, GAS6, ZSCAN18, PVALB, NDUFS7, ENPEP, RNASE3, EOMES, RAB22A, RB1, CDK5R1, SNCA, RBP2, RNASEH2A, LETM1, FOLH1, BRAF, MUC4, HLA-C, PMS2, SLC16A12,
CXCR6, MRGPRX4, CUL7, MAP3K7, MCM3, CIP2A, SGK1, ZFX, COL14A1, CCL22, IL33, CAV1, FGB, MMRN1, HARS1, PEBP1, NEDD8, SLC31A1, PRDM9, CCN4, TFEB, MLH1, APRT, CAVIN1, PLAGL1,
SOCS1, ABCD1, AIMP2, PCBP2, IDO1, NXF1, DUSP9, VTN, MTG1, ATP5MC2, HIPK2, S100A8, PLD1, CDC20, DLL4, ZC3H12A, KAT6A, AADAC, ADAMTS9, HNRNPUL1, NUB1, BAX, CALR, SULF2, BRCA1,
PLAU, HES4, AGFG1, MTAP, IL4R, SPAAR, TLR1, LIFR, LDLR, PRKAA2, CTDSPL, SHC1, SDHB, RBP1, CDK2AP2, TNFSF12-TNFSF13, GGT1, HLA-E, ASPM, NOTCH3, UNC5B, BMI1, JAG1, SIRT2, FCGR3A,
CST3, FLNA, ELANE, CSF1, TNFAIP6, STK11, HSF1, IL13, CFLAR, TWNK, SLC16A3, LIG4, MUC5AC, TUSC3, KIT, PYROXD2, PTK2B, RELA, MUC16, H4C2, TMEM52B, KIF20B, NME1, SLC25A3, GRK5,
HMMR, ATP2B1, TCF7L2, RPS6, BMP4, PIK3CG, CDHR5, DCTN4, CDC14B, SLC39A10, ZNF395, SRPK1, EIF3C, LOC100507703, TXNIP, TERF1, RARA, TMSB4X, FAM107A, ST8SIA4, DCAF1, ACE, PLA2R1, GSTK1, MAP3K3,
GNG4, CLEC1B, METTL3, THRB, JAK2, NLRP12, SUMO1, RAP1B, SEMA6A, AXIN1, GPR42, PARD3, MYLIP, RIOX1, GADD45G, IFNA1, ACSS1, CD82, GPC3, CDKN2A, SELP, TWIST2, MRPL41, KIF20A, WWC1,
SMPD4, SART1, HNF1B, SOX4, TYMP, XPNPEP2, EPHA2, YIPF3, KMT2A, SMAD3, CMTM6, PINX1, KLHL35, CTAG1B, MCM2, CDC42, RASSF1, ABCG2, ATG9B, TRAM1, TIGAR, SERPINE1, FBXO22, CCN2, SLC6A3,
RIOK2, EEF2, RAP1GAP, MTA1, TYMS, SLC16A4, CCR2, PPAN-P2RY11, MAGEA2B, MB, ITGAE, SLC6A8, KLK3, KISS1, CACYBP, SAG, SREBF1, GNE, PSMB9, MMP11, ILK, MYDGF, TIMP2, CD1D, LAMTOR2,
ADIPOQ, PDCD1LG2, ZNF419, HNRNPK, CDK7, ADAMTS1, ITGB1, NOB1, OPN1SW, WNK1, PRKCZ, PDGFC, GLIS3, PTGS1, VTCN1, PDZK1, COPS5, TRPV5, GEMIN4, GLS, HJURP, NR3C2, ATN1, TRIM59, BECN1,
BMPR1B, TP73, GRAP2, IL17A, ORC2, SLPI, PRPF31, MAGT1, CDCP1, ETS2, CAPRIN1, KIF3A, TUBB3, SYT6, BCHE, IRF5, IL20RB, CASP2, ACTG1, CHSY1, IL16, IRF8, SDHC, APLP2, ACR,
CSF3, CXCL13, SMG1, MAD2L1, HTRA3, PCLAF, CA9, CBFA2T2, NR2C2, KANK2, DPP4, SUB1, TAP2, PPIA, RAB25, PPP1R2C, OPTN, MBD2, CHCHD2, UBE3C, FGFR2, SPOP, UCHL1, DHRS4, CANT1,
BMP2, MYC, TMPRSS13, PANX2, KLK10, FKBP4, CBS, GAD1, BSND, BBC3, SSH2, CNPY2, SOSTDC1, ACTA2, RALYL, GSTP1, REG1A, GJB1, H4C11, FBN1, RNF139, LMLN, NUDCD1, RBP4, VPS51,
LMNB1, BMP7, RPL14, HCK, EGF, VEGFB, CARD10, MMP2, RPS6KA6, COXFA4L2, SDHA, ALOX12, NOS1, HPSE, SNAI1, ALDH3B1, CPQ, TXNRD1, HAVCR2, CLN3, SMARCB1, EGLN3, NELL1, COL4A3, ATRNL1,
RAB27A, LRRC3B, SFPQ, MTHFD2, HSPA5, MAN1C1, PRRX1, CILK1, H4C15, SMYD2, CXCL10, EIF4E, ARRDC3, KDM5D, MGP, TGFBI, RHEBL1, MOK, SMUG1, PRKAB1, F2R, FOXP3, BTLA, CD68, DKK3,
MPRIP, TOX3, CDO1, FUT4, TRPM3, FRZB, PLK1, MSH6, FAM111B, GRIA4, RASSF6, GRM4, FABP1, PTPN6, OCLN, FGD5, LAIR1, FAAH2, ADAMTS2, CTSD, MSGN1, PTPRZ1, MT-ND3, PRKAA1, CRHR2,
NFE2L2, ACHE, MAOB, MAPK7, MAP2K7, TCF4, IFNB1, B3GAT1, AKT2, GPT, OGT, CLIC1, BAP1, PCLO, SSTR4, FOXH1, DLC1, OTX1, ACKR3, G6PC1, NR1I2, SPARC, NR4A1, MAPK14, NOX4,
HSPB7, SIRT6, CTLA4, LAMA4, SESN2, GSTM1, TTK, PTPRG, VDR, SPAG4, ERBB4, IL1B, CD163, EZR, UHRF1, MMP9, ADH7, FRK, XCR1, TBC1D9, GATA5, FZD8, DDR1, ESR1, BMPR1A,
VEGFA, PGRMC1, SLC16A1, CORO6, EPB41L3, SPRY2, BRAP, KDSR, ARG2, DIO1, TET3, ALPI, MIP, BDNF, SPINK1, ISG20, CIITA, MUC3B, HSPA4, KLK7, BMX, KIF1B, RYR1, IGFBP3, ATM,
MYL2, ACY1, CCR3, H4C5, CYP2D6, LPAR3, MTA2, SETD3, PNRC2, FBXO11, TMED9, POU3F2, AMACR, PIWIL4, TNFRSF10B, C4orf46, FOXO4, EGLN2, CRP, MAP2K1, IGF2BP1, ADIPOR2, CCDC8, RUNX3, NME2,
ALK, MAPK12, ATF2, UNC5C, FMN2, SLC22A17, FOXI1, PRDM2, EPHB2, YAP1, LGR6, TMED7-TICAM2, TREM2, CRYAB, ABCC1, AMOT, GNAO1, DVL2, BRK1, PDPK1, POU2F2, HLA-DRB1, EBI3, DYNLL1, VMO1,
STAT5B, SYP, PLK5, PBRM1, LDHD, SCAMP1, FOXM1, CLDN8, TSC1, ANGPT2, VCAM1, FLT1, PRSS55, TCEAL1, SLC15A1, PRAME, RAC2, MYCN, KLLN, LY6G6D, DNHD1, NHERF1, RXRG, EDNRB, ASF1B

Gene set: Conventional (Clear Cell) Renal Cell Carcinoma
Link: https://www.disgenet.org/browser/0/1/0/C0279702
